Relations of Homo sapiens MEAK7 in curated interaction databases, through Pathway Commons

MEAK7 interacts with ATP6V0A1 (IntAct/BioGRID) [PMID 28514442, 33961781]; CERS2 (BioGRID) [PMID 33961781]; CMTR1 (BioGRID) [PMID 35831314]; DUSP22 (BioGRID) [PMID 27432908]; FLNB (BioGRID) [PMID 26344197]; FSD1 (BioGRID) [PMID 26186194]; GMFB (BioGRID) [PMID 26344197]; HOXB5 (BioGRID) [PMID 26186194]; HRAS (IntAct/BioGRID) [PMID 30194290, 30639242]; IFI16 (BioGRID) [PMID 25693804]; KRAS (IntAct/BioGRID) [PMID 30194290, 30639242, 34079125]; NFKBIA (BioGRID) [PMID 26186194]; NMT1 (IntAct/BioGRID) [PMID 28514442, 33961781]; NMT2 (IntAct/BioGRID) [PMID 28514442, 33961781]; NRAS (IntAct/BioGRID) [PMID 30194290]; OGT (BioGRID) [PMID 32994395]; PRKN (BioGRID) [PMID 35256949]; PRNP (BioGRID) [PMID 36543142]; RAB11A (BioGRID) [PMID 37232246]; SHARPIN (IntAct/BioGRID) [PMID 30561431]; SLC25A41 (BioGRID) [PMID 26186194]; SLC31A1 (BioGRID) [PMID 33961781]; TANK (IntAct/BioGRID) [PMID 30561431]; TAS2R7 (BioGRID) [PMID 26186194]; TMEM185A (BioGRID) [PMID 26186194].
MEAK7 interacts with TNIP2 (IntAct/BioGRID) [PMID 30561431]; TP53I3 (BioGRID) [PMID 22939629]; TRIM25 (BioGRID) [PMID 29117863]; TRIM67 (BioGRID) [PMID 36215168]; TRIP13 (IntAct/BioGRID/HPRD) [PMID 16189514, 19060904, 31515488].